Disease: hyper-IgE recurrent infection syndrome 1, autosomal dominant
Species: Homo sapiens
Database: GenCC gene-disease validity submissions
Identifier: MONDO:0007818

Genes (1):
- STAT3 (signal transducer and activator of transcription 3): definitive (autosomal dominant, ClinGen) PMID:17676033 PMID:18602572; strong (autosomal dominant, Genomics England PanelApp); strong (autosomal dominant, Labcorp Genetics (formerly Invitae)) PMID:17676033; supportive (autosomal dominant, Orphanet) PMID:17676033 PMID:17881745; 1 more
